BHLHA15 (Homo sapiens): relations recorded in curated interaction databases

BHLHA15 interacts with BAG1 (IntAct/BioGRID) [PMID 28514442, 33961781]; C1QBP (IntAct/BioGRID) [PMID 28514442, 33961781]; CACTIN (BioGRID) [PMID 33961781]; CFTR (IntAct) [PMID 35156780]; CHCHD2 (IntAct/BioGRID) [PMID 28514442, 33961781]; CHTOP (BioGRID) [PMID 33961781]; CXCL11 (IntAct) [PMID 33179750]; DAP3 (IntAct/BioGRID) [PMID 28514442, 33961781]; DHX57 (IntAct/BioGRID) [PMID 28514442, 33961781]; EIF2B1 (IntAct/BioGRID) [PMID 28514442, 33961781]; ELAC2 (BioGRID) [PMID 33961781]; FAF1 (IntAct/BioGRID) [PMID 28514442, 33961781]; GPN3 (IntAct/BioGRID) [PMID 28514442]; H1-2 (IntAct/BioGRID) [PMID 28514442, 33961781]; H1-6 (IntAct/BioGRID) [PMID 28514442, 33961781]; HDLBP (BioGRID) [PMID 36244648]; HP1BP3 (BioGRID) [PMID 33961781]; ISOC2 (BioGRID) [PMID 33961781]; KBTBD6 (BioGRID) [PMID 33961781]; KBTBD7 (BioGRID) [PMID 33961781]; LARP1 (IntAct/BioGRID) [PMID 28514442]; LBR (IntAct/BioGRID) [PMID 28514442, 33961781]; LSM14B (IntAct/BioGRID) [PMID 28514442, 33961781]; LUC7L (BioGRID) [PMID 33961781]; MAGED2 (BioGRID) [PMID 33961781].
BHLHA15 interacts with MRM3 (BioGRID) [PMID 33961781]; MRPS18B (BioGRID) [PMID 33961781]; MRPS31 (IntAct/BioGRID) [PMID 28514442]; MRPS9 (IntAct/BioGRID) [PMID 28514442, 33961781]; MYOD1 (HPRD) [PMID 9482738]; MYOG (IntAct/BioGRID) [PMID 32296183]; NEUROG3 (BioGRID) [PMID 33961781]; NHLH2 (BioGRID) [PMID 33961781]; NOL12 (IntAct/BioGRID) [PMID 28514442]; NOP16 (IntAct/BioGRID) [PMID 28514442, 33961781]; PARP12 (IntAct/BioGRID) [PMID 28514442, 33961781]; PF4V1 (IntAct) [PMID 33179750]; PHF10 (IntAct/BioGRID) [PMID 28514442, 33961781]; POLDIP2 (BioGRID) [PMID 33961781]; PPAN (IntAct/BioGRID) [PMID 28514442]; PRDM10 (IntAct/BioGRID) [PMID 28514442, 33961781]; RAF1 (BioGRID) [PMID 36244648]; RBM23 (IntAct/BioGRID) [PMID 28514442, 33961781]; RBM26 (BioGRID) [PMID 33961781]; RBM27 (BioGRID) [PMID 33961781]; RBM39 (BioGRID) [PMID 33961781]; RNASEH1 (BioGRID) [PMID 33961781]; RNF41 (IntAct/BioGRID) [PMID 28514442, 33961781]; RPL19 (BioGRID) [PMID 33961781]; RPL26L1 (IntAct/BioGRID) [PMID 28514442, 33961781].
BHLHA15 interacts with RPL3 (IntAct/BioGRID) [PMID 28514442]; RPL36AL (IntAct/BioGRID) [PMID 28514442, 33961781]; RPL7A (IntAct/BioGRID) [PMID 28514442]; RPLP0 (IntAct/BioGRID) [PMID 28514442, 33961781]; RPS15 (IntAct/BioGRID) [PMID 28514442, 33961781]; RPS16 (IntAct/BioGRID) [PMID 28514442, 33961781]; RPS17 (IntAct/BioGRID) [PMID 28514442]; RPS27A (IntAct/BioGRID) [PMID 28514442, 33961781]; RPS3 (IntAct/BioGRID) [PMID 28514442]; RPS3A (IntAct/BioGRID) [PMID 28514442]; SUPV3L1 (IntAct/BioGRID) [PMID 28514442, 33961781]; TCF3 (BioGRID/HPRD) [PMID 9073453, 22354994]; TCF4 (IntAct/BioGRID) [PMID 25609649]; TRAPPC10 (BioGRID) [PMID 33961781]; TRAPPC9 (BioGRID) [PMID 33961781]; TRPM3 (BioGRID) [PMID 33961781]; YBX1 (IntAct/BioGRID) [PMID 28514442, 33961781]; YBX3 (IntAct/BioGRID) [PMID 28514442, 33961781]; ZCCHC9 (IntAct/BioGRID) [PMID 28514442]; ZFP91 (IntAct/BioGRID) [PMID 28514442, 33961781]; ZNF579 (IntAct/BioGRID) [PMID 28514442]; ZNF638 (IntAct/BioGRID) [PMID 28514442, 33961781].